single-stranded RNA binding
Caenorhabditis elegans, Gene Ontology annotations

Binding to single-stranded RNA.

Identifier: GO:0003727
Synonyms: ssRNA binding
Parent terms: is a RNA binding
Child terms with annotated genes: poly-pyrimidine tract binding (5); RNA strand annealing activity (1); poly-purine tract binding (15)
Aspect: molecular function
Evidence codes: IBA biological aspect of ancestor; IDA direct assay; IEA electronic annotation; ISS sequence or structural similarity

Genes annotated directly (15):
- sup-12 (RRM domain-containing protein): enables, IDA (has input egl-15) PMID:25132178
- unc-75 (RRM domain-containing protein): enables, IDA PMID:24910101
- mex-3 (Growth-regulating factor;K Homology domain-containing protein): enables, IDA PMID:19915141; ISS PMID:8861905
- sea-2 (Signal element on autosome protein 2): enables, IDA PMID:21471153
- gld-1 (Female germline-specific tumor suppressor gld-1): enables, IDA PMID:14718919; IDA PMID:20573244; IEA
- pos-1 (RNA-binding protein pos-1): enables, IDA PMID:18952820
- asd-1 (RRM domain-containing protein): enables, IDA (has input egl-15) PMID:25132178
- rnp-8 (RRM domain-containing protein): enables, IDA PMID:19460348; IBA
- tdp-1 (Tar DNA-binding protein homolog 1): enables, IDA PMID:15826655
- exc-7 (RRM domain-containing protein): enables, IDA PMID:24910101
- alg-2 (Protein argonaute-1): enables, IDA PMID:22904066; IBA
- alg-1 (Protein argonaute-1): enables, IDA PMID:22904066; IBA
- rde-4 (DRBM domain-containing protein): enables, IDA PMID:16603715
- asd-2 (K Homology domain-containing protein;RNA-binding protein asd-2): enables, IDA PMID:18230701; IDA PMID:20573244; IEA
- drh-3 (Helicase ATP-binding domain-containing protein): enables, IDA PMID:20529861

Genes annotated directly: enables, IBA (22):
- crn-3 (Exosome complex component 10 homolog)
- alg-5 (Protein argonaute-2)
- Y53F4B.39 (Beta-lactamase-like protein 2 homolog)
- zfr-1 (DZF domain-containing protein)
- alg-4 (Putative protein tag-76)
- wago-5 (Piwi-like protein)
- rde-1 (Piwi domain-containing protein)
- ergo-1 (Piwi domain-containing protein;Piwi-like protein ergo-1)
- egc-2 (CCHC-type domain-containing protein)
- csr-1 (Piwi domain-containing protein)
- sago-2 (Piwi domain-containing protein)
- alg-3 (Argonaute (plant)-Like Gene)
- ppw-2 (Piwi domain-containing protein)
- sago-1 (Piwi-like protein)
- ppw-1 (Piwi domain-containing protein)
- wago-1 (Argonaute protein wago-1)
- hrde-1 (Argonaute protein hrde-1)
- rbm-7 (RRM domain-containing protein)
- wago-4 (Argonaute protein wago-4)
- K08D12.3 (CCHC-type domain-containing protein)
- wago-10 (PAZ domain-containing protein)
- nrde-3 (Nuclear RNAi defective-3 protein)

Further genes annotated to more specific terms (16):
- EEED8.12 (Putative RNA-binding protein EEED8.12)
- EEED8.4 (Putative RNA-binding protein EEED8.4)
- fox-1 (Sex determination protein fox-1)
- laf-1 (ATP-dependent RNA helicase laf-1)
- larp-1 (La-related protein 1)
- mex-5 (Zinc finger protein mex-5)
- pab-1 (Polyadenylate-binding protein)
- pab-2 (Polyadenylate-binding protein)
- pabp-2 (RRM domain-containing protein)
- panl-3 (PAN2-PAN3 deadenylation complex subunit PAN3)
- rnp-9 (RRM domain-containing protein)
- sgnh-1 (RRM domain-containing protein)
- sup-26 (RRM domain-containing protein)
- sut-2 (Zinc finger CCCH domain-containing protein 14)
- T07F10.3 (RRM domain-containing protein)
- uaf-1 (Splicing factor U2AF 65 kDa subunit)
